Gene set: Hyperbilirubinemia
Species: Homo sapiens
Database: Harmonizome dataset HuGE Navigator Gene-Phenotype Associations
Description: An inherited metabolic disorder that involves elevated levels of bilirubin resulting from disruption of bilirubin metabolism. (Human Disease Ontology, DOID_2741)
Set type: phenotype
Association: gene-phenotype associations by automated GWAS curation
Measurement: genetic association by text-mining

Genes (23):
- ABCB1 (ATP binding cassette subfamily B member 1)
- ABCG2 (ATP binding cassette subfamily G member 2 (JR blood group))
- ATG16L1 (autophagy related 16 like 1)
- CARD9 (caspase recruitment domain family member 9)
- CYP1A2 (cytochrome P450 family 1 subfamily A member 2)
- CYP2C8 (cytochrome P450 family 2 subfamily C member 8)
- CYP3A4 (cytochrome P450 family 3 subfamily A member 4)
- CYP3A5 (cytochrome P450 family 3 subfamily A member 5)
- G6PD (glucose-6-phosphate dehydrogenase)
- HIF1A (hypoxia inducible factor 1 subunit alpha)
- HMOX1 (heme oxygenase 1)
- KDR (kinase insert domain receptor)
- NOD2 (nucleotide binding oligomerization domain containing 2)
- NUP153 (nucleoporin 153)
- RAC1 (Rac family small GTPase 1)
- SLCO1B1 (solute carrier organic anion transporter family member 1B1)
- SLCO1B3 (solute carrier organic anion transporter family member 1B3)
- SLCO2A1 (solute carrier organic anion transporter family member 2A1)
- UGT1A1 (UDP glucuronosyltransferase family 1 member A1)
- UGT1A3 (UDP glucuronosyltransferase family 1 member A3)
- UGT1A7 (UDP glucuronosyltransferase family 1 member A7)
- UGT1A9 (UDP glucuronosyltransferase family 1 member A9)
- VEGFA (vascular endothelial growth factor A)
